# Ullrich congenital muscular dystrophy 1A

Organism: Rattus norvegicus
Source: Alliance of Genome Resources disease annotations
Evidence codes: IEA electronic annotation

An Ullrich congenital muscular dystrophy characterized by generalized muscle weakness and striking hypermobility of distal joints in conjunction with variable contractures of more proximal joints and normal intelligence that has material basis in homozygous, compound heterozygous, or heterozygous mutation in the COL6A1 gene on chromosome 21q22.

Associated genes (1):
- Col6a1 (collagen type VI alpha 1 chain): implicated via orthology, IEA based on COL6A1 (Hsa), Col6a1 (Mmu)

Identifier: DOID:0060946
Synonyms: UCMD1A
Parent terms: is a Ullrich congenital muscular dystrophy
